# retinal rod cell fate commitment (GO:0060223)

Organism: Mus musculus
Source: miEAA, GO Annotations indirect mature

microRNAs (14):
mmu-miR-466e-3p, mmu-miR-292a-5p, mmu-miR-129-5p, mmu-miR-297b-3p, mmu-miR-466m-3p, mmu-miR-467f, mmu-miR-466o-3p, mmu-miR-467g, mmu-miR-466d-3p, mmu-miR-376c-3p, mmu-miR-669f-3p, mmu-miR-290a-5p, mmu-miR-466f-3p, mmu-miR-466a-3p
